LRTM2 (Homo sapiens): relations recorded in curated interaction databases

LRTM2 interacts with ABCC4 (BioGRID) [PMID 33961781]; ALG14 (BioGRID) [PMID 33961781]; BLK (BioGRID) [PMID 33961781]; GALNT2 (BioGRID) [PMID 33961781]; INO80 (BioGRID) [PMID 33961781]; SLC27A3 (BioGRID) [PMID 33961781]; TBC1D15 (BioGRID) [PMID 33961781]; ZDHHC6 (BioGRID) [PMID 33961781].